Organism: Homo sapiens
Source: miEAA, GO Annotations indirect mature

microRNAs (102):
- hsa-miR-6133
- hsa-miR-6883-5p
- hsa-miR-6508-3p
- hsa-miR-10b-5p
- hsa-miR-6090
- hsa-miR-6086
- hsa-miR-4252
- hsa-miR-6516-5p
- hsa-miR-4510
- hsa-miR-4726-5p
- hsa-miR-4257
- hsa-miR-484
- hsa-miR-887-5p
- hsa-miR-30c-1-3p
- hsa-miR-371b-5p
- hsa-miR-30c-2-3p
- hsa-miR-593-3p
- hsa-miR-4421
- hsa-miR-4430
- hsa-miR-6130
- hsa-miR-6799-5p
- hsa-miR-6818-3p
- hsa-miR-3135b
- hsa-miR-377-5p
- hsa-miR-149-3p
- hsa-miR-650
- hsa-miR-6893-3p
- hsa-miR-6797-5p
- hsa-miR-6849-3p
- hsa-miR-3689b-3p
- hsa-miR-3652
- hsa-miR-6780a-5p
- hsa-miR-3622b-5p
- hsa-miR-383-3p
- hsa-miR-6724-5p
- hsa-miR-339-5p
- hsa-miR-5699-3p
- hsa-miR-342-3p
- hsa-miR-6511a-5p
- hsa-miR-450a-1-3p
- hsa-miR-4779
- hsa-miR-3180-5p
- hsa-miR-30b-3p
- hsa-miR-548c-3p
- hsa-miR-2467-3p
- hsa-miR-4530
- hsa-miR-1273h-5p
- hsa-miR-6732-3p
- hsa-miR-10a-5p
- hsa-miR-7106-5p
- hsa-miR-3122
- hsa-miR-6499-3p
- hsa-miR-6788-5p
- hsa-miR-455-3p
- hsa-miR-6779-5p
- hsa-miR-6773-5p
- hsa-miR-372-5p
- hsa-miR-2114-5p
- hsa-miR-3689a-3p
- hsa-miR-1249-5p
- hsa-miR-3160-5p
- hsa-miR-4645-5p
- hsa-miR-1827
- hsa-miR-7977
- hsa-miR-6127
- hsa-miR-4772-5p
- hsa-miR-6840-3p
- hsa-miR-6785-5p
- hsa-miR-4537
- hsa-miR-1910-3p
- hsa-miR-548s
- hsa-miR-6129
- hsa-miR-1228-3p
- hsa-miR-5010-5p
- hsa-miR-6513-5p
- hsa-miR-4673
- hsa-miR-4684-5p
- hsa-miR-3689c
- hsa-miR-4781-5p
- hsa-miR-24-3p
- hsa-miR-3926
- hsa-miR-1227-3p
- hsa-miR-4284
- hsa-miR-346
- hsa-miR-5588-3p
- hsa-miR-4695-5p
- hsa-miR-3155b
- hsa-miR-6895-3p
- hsa-miR-4755-3p
- hsa-miR-3155a
- hsa-miR-4525
- hsa-miR-6740-5p
- hsa-miR-1272
- hsa-miR-616-5p
- hsa-miR-4786-5p
- hsa-miR-4728-5p
- hsa-miR-370-3p
- hsa-miR-3612
- hsa-miR-3913-5p
- hsa-miR-4640-5p
- hsa-miR-373-5p
- hsa-miR-665

microRNA set: alpha-beta T cell receptor complex (GO:0042105)
